TFDP2 (transcription factor Dp-2)
Homo sapiens, ChEA3, Enrichr query co-occurrence library

Content: the 300 genes that most often appear with the factor in gene lists submitted for enrichment analysis

Co-occurring genes (297):
NCOA3, CTDSP2, LRIG1, AURKB, PDPK1, PIK3R1, CHEK2, KLHL24, PTP4A3, PKN1, BHLHE40, POLR1G, PIGU, HOOK2, FOXO3, PXDN, CDKN1A, PBX1, FANCA, EGR1, ANK1, NFIA, DDIT4, SOX4, PDCD4,
TFRC, BTG2, CHD6, TXNIP, PRNP, ARRDC3, GLUL, MXI1, DDR2, MKI67, TOP2A, FKBP5, TNS1, DPYSL2, PRKCSH, MYC, PLPPR3, SESN1, NEDD4L, NFIB, TRAF3, CELSR1, TCF7L2, HHAT, FBXO32,
TSC22D3, KLF9, BNIP3L, JUN, CDK6, TSC22D1, ADD3, ANK3, IGF1R, ABLIM1, LPIN1, ZBTB20, CD44, CBX5, POLR1B, DLEC1, RRM2, SATB1, ITM2C, ARID5B, CCND1, MTSS1, SMARCA2, ENAH, HMGB2,
BCL6, HECA, TMPO, CCND2, SSBP2, KLF6, BCL2L1, FOXO1, E2F2, STAT1, RORA, STMN1, FOS, DST, BRCA1, HOOK1, TPM1, TNRC6B, EZH2, NDRG1, FOXN3, SORT1, FZD9, ZFHX3, VEGFA,
THBS1, GNPDA1, LIFR, ATP2B4, MCM7, CCNB1, FOSL2, FGFR1, ASPH, FOXP1, ARHGAP26, BCL2L11, SGK1, PRKCA, HIPK2, GADD45A, PTCH1, TCF12, JARID2, ATF3, CCNA2, MRTFA, SOX6, FADS1, DEPTOR,
TGFBR3, ETS1, MCM6, DNPEP, CENPF, SESN3, SYNE2, LPP, COLEC11, RGS2, CBLB, ZFP36L1, ST6GAL1, ITGA6, SMAD3, CCNG2, ZBTB16, BCL2, IRF1, SERPINB8, CA2, ATP8A1, JUNB, VSIG2, AHNAK,
DUSP6, TRPS1, AFF1, WEE1, MEF2C, DUSP12, CREBRF, PCMTD1, TENT5C, DHRS3, NFAT5, ID2, FLNB, PDE4DIP, ABCA1, HOOK3, CITED2, FN1, STOM, PDE4D, MBNL1, SLC25A21, TFDP1, MTUS1, IRS2,
NEDD9, RHOBTB3, JMY, MLLT3, PGM2L1, BCL11A, EPAS1, SLC40A1, TGIF1, ITPR1, CDK1, TNIK, TRIM2, MCM3, HBP1, PSAT1, NREP, ATOSA, CD47, MCM4, ZMYND8, TINAGL1, SLC38A2, ELOVL6, LONP1,
CEBPB, ECT2, FAM117B, MXD4, UTRN, SOCS2, ETS2, SORBS1, CXCR4, NUSAP1, AKAP13, TCP11L2, RUNX1, CHD7, NASP, XK, LCOR, AKAP12, EGFR, NR3C1, WNK1, HDAC9, PRKAR2B, MSI2, JAG1,
MYH10, RERE, SYNE1, CALCOCO1, KIF11, IVNS1ABP, BMF, BTG1, NFKBIA, ATXN1, ZEB1, MGLL, WSB1, PFKFB3, SLC7A5, PITRM1, KDM5B, TBL1XR1, CFLAR, LMO4, ARRB1, KLF12, PHF21A, INSIG1, BBX,
LPAR1, FYN, TLE4, GSN, SGK3, MAP2K6, ATAD2, PTK2, LMNB1, BAZ2B, MLF2, MT2A, FAM117A, ACSL1, ANXA2, SLC2A3, CDC6, VCAN, EEF2K, SLC2A1, NFIX, HMGCS1, MYCBP2, ASPM, OPTN,
MKNK2, YPEL2, ARL4A, EPRS1, PIK3R3, FRY, CHD2, KLF2, DNMT3A, POLR2D, NAV2, CHD9, SMAD7, IGFBP5, MAD2L1, F2R, KAT2B, SMIM29, HIF1A, YPEL5, STAT3, SORL1
